Organism: Mus musculus
Source: miEAA, miRTarBase mature

microRNAs (1):
mmu-miR-223-3p

microRNA set: 1700012B15Rik
